GO0060770 negative regulation of epithelial cell proliferation involved in prostate gland development
Mus musculus, miEAA, miRWalk GO mature

microRNAs (5):
mmu-miR-223-3p, mmu-miR-425-5p, mmu-miR-503-5p, mmu-miR-26a-5p, mmu-miR-30e-5p
